Organism: Mus musculus
Source: miEAA, GO Annotations indirect mature

microRNAs (24):
mmu-miR-10a-5p, mmu-miR-10b-5p, mmu-miR-1194, mmu-miR-1199-5p, mmu-miR-1912-3p, mmu-miR-1933-3p, mmu-miR-290a-5p, mmu-miR-292a-5p, mmu-miR-298-5p, mmu-miR-3074-2-3p, mmu-miR-3097-3p, mmu-miR-339-5p, mmu-miR-363-5p, mmu-miR-431-5p, mmu-miR-466d-5p, mmu-miR-466i-5p, mmu-miR-466k, mmu-miR-466l-5p, mmu-miR-669e-5p, mmu-miR-706, mmu-miR-709, mmu-miR-717, mmu-miR-802-5p, mmu-miR-876-5p

microRNA set: complement component C5a receptor activity (GO:0004878)
